embryo sac cellularization
Arabidopsis thaliana, Gene Ontology annotations

The process in which the eight-nucleate single celled female gametophyte develops into the seven-celled female gametophyte. This mature structure contains two synergid cells and an egg cell at the micropylar end, and three antipodal cells at the other end. A binucleate endosperm mother cell is formed at the center. An example of this process is found in Arabidopsis thaliana.

Identifier: GO:0009558
Synonyms: cellularization of the embryo sac; female gametophyte cellularization; megagametophyte cellularization
Parent terms: is a cellularization; part of megagametogenesis
Aspect: biological process
Evidence codes: IGI genetic interaction; IMP mutant phenotype

Genes annotated directly (5):
- FU (kinase family with ARM repeat domain-containing protein): acts upstream of or within, IMP PMID:16332535
- GFA2 (gametophytic factor 2): acts upstream of or within, IMP PMID:9758709
- HIK (ATP binding microtubule motor family protein): acts upstream of or within, IGI with TES PMID:15569152
- TES (ATP binding microtubule motor family protein): acts upstream of or within, IGI with HIK PMID:15569152
- TTN5 (ADP-ribosylation factor family protein): acts upstream of or within, IMP PMID:10948257
